Organism: Rattus norvegicus
Source: Gene Ontology annotations
Aspect: biological process
Evidence codes: IEP expression pattern

Genes annotated directly (2):
- Hif1a (hypoxia inducible factor 1 subunit alpha): involved in, IEP PMID:23227543
- Ppargc1a (PPARG coactivator 1 alpha): involved in, IEP PMID:22892143

GO term: cellular response to nitrite
Any process that results in a change in state or activity of a cell (in terms of movement, secretion, enzyme production, gene expression, etc.) as a result of a nitrite stimulus.
Identifier: GO:0071250
Parent terms: is a response to nitrite; is a cellular response to oxygen-containing compound; is a cellular response to reactive nitrogen species
